# Citrullinemia type II

Organism: Homo sapiens
Source: Orphanet rare diseases and associated genes

A severe subtype of citrin deficiency characterized clinically by adult onset (20 and 50 years of age), recurrent episodes of hyperammonemia and associated neuropsychiatric symptoms such as nocturnal delirium, confusion, restlessness, disorientation, drowsiness, memory loss, abnormal behavior (aggression, irritability, and hyperactivity), seizures, and coma.

Associated genes (1):
- SLC25A13 (solute carrier family 25 member 13): disease-causing germline mutation(s), PMID:20301360

Identifier: ORPHA:247585
Parent terms: is a Citrin deficiency; is a Neurometabolic disease; is a Rare metabolic liver disease
